hsa-miR-429
Homo sapiens, Harmonizome dataset TargetScan Predicted Conserved microRNA Targets

microRNA 429. microRNAs (miRNAs) are short (20-24 nt) non-coding RNAs that are involved in post-transcriptional regulation of gene expression in multicellular organisms by affecting both the stability and translation of mRNAs. miRNAs are transcribed by RNA polymerase II as part of capped and polyadenylated primary transcripts (pri-miRNAs) that can be either protein-coding or non-coding. The primary transcript is cleaved by the Drosha ribonuclease III enzyme to produce an approximately 70-nt stem-loop precursor miRNA (pre-miRNA), which is further cleaved by the cytoplasmic Dicer ribonuclease to generate the mature miRNA and antisense miRNA star (miRNA*) products. The mature miRNA is incorporated into a RNA-induced silencing complex (RISC), which recognizes target mRNAs through imperfect base pairing with the miRNA and most commonly results in translational inhibition or destabilization of the target mRNA. The RefSeq represents the predicted microRNA stem-loop. [provided by RefSeq, Sep 2009] (NCBI Entrez Gene Database, 554210)

Link: http://www.targetscan.org/cgi-bin/targetscan/vert_70/targetscan.cgi?mirg=hsa-miR-429
Set type: microRNA
Association: target gene-microRNA associations predicted using conserved miRNA seed sequences
Measurement: association by computational motif search

Genes (1048):
PABIR3, CRKL, IMMP2L, THAP1, TMEFF2, KLF9, TBC1D12, RBFOX3, FIGNL2, FBXO33, TIMP2, CECR2, DNAJB5, SNX16, GIT2, INTS8, TCAIM, XKR8, LAMC1, PPFIA1, SLC6A1, SYNJ1, LCA5, MAPK7, GJC1,
PCSK2, KLHL14, NCOA2, PMAIP1, SERPINI1, ZEB1, TMBIM4, PALM2AKAP2, MARCKS, RECK, HS3ST1, SESN1, ELL2, CCDC82, UBE2W, PCLAF, SEC23A, TRIM33, LHFPL6, PLPPR1, FEZ2, LRP1B, CLIP1, GPATCH8, RANBP9,
YPEL2, ABI2, SLC35F4, AFF3, CSRNP3, BCLAF3, CKAP4, FHL1, DNAAF6, NOG, NAP1L5, MMD, ZNF217, GPR173, CHRDL1, EVI5, ATMIN, TSC22D2, NAB1, C2orf68, GTF2E1, KDR, TMEM170B, FRMD4A, TRMT9B,
ADD3, CNEP1R1, NIN, NR5A2, FXR2, SLC14A1, A1CF, LARP1B, HMBOX1, EGLN1, SPAG9, EFNB2, RAB21, SLC16A2, MTSS2, GAN, CFL2, DNMT3B, ZSWIM4, GUCY1A1, ELOC, WIPF1, DPY19L1, TAF12, COMMD3,
PSPH, PHACTR3, C22orf39, RAPGEF2, NFYA, NLGN4X, TLCD5, POU6F1, CNKSR3, C18orf63, CLIC4, HS3ST3A1, CCNJ, TAFA5, NOVA1, B3GNT1, TSC22D1, PITPNM3, ZNF662, N4BP2, ADAMTS3, CPED1, TMEM17, JAZF1, FOXF1,
SLC35E2B, WAPL, AEBP2, SNAPC1, MTFR1, MAMDC2, ZNF532, PPP1R12B, SLC35E2A, FLT1, PRDM16, CDK17, SIRAL1, CCNE2, PLPP3, PSIP1, LCORL, FREM1, IER5, DIXDC1, NTRK2, GNPDA1, PIM2, MMD2, HPS5,
ABAT, C2orf15, ATP6V0A2, CITED2, IPO8, AP1S2, STARD13, CLASP2, CLASP1, SGCE, WWC3, HIPK1, KMT2E, PPP1R18, USP27X, SMARCAD1, CDK2, TBX5, GATA4, TRAPPC8, ZFPM2, DACT1, APOO, TBK1, WDR45B,
KANK2, VASH2, PPP4R2, TLN2, SPTSSA, SDK2, PARD6B, SLC30A5, RAP2C, EDEM3, ZEB2, TMEM14A, PMPCB, CERT1, OXR1, BDP1, OCLN, CRTAP, PTPN21, CEP350, PEDS1-UBE2V1, NRG1, CBL, ZFAND6, GPR107,
G6PC1, CACNB2, UBE2V1, ATXN1, PHTF2, PAPOLG, PAN3, FUBP3, LRP4, GEM, SSR3, SCD, FLVCR1, BAG5, AMFR, MGAT2, POLK, JKAMP, GABPA, FSCN1, TCP11L1, ARID4B, SLC35A2, PCMTD1, CYTH1,
OSTM1, HOXA5, COPS8, NEDD1, CDH11, RPS6KB1, KLF4, ZBTB8A, GAL3ST1, MXD3, SMG8, TTC5, PFDN4, EFNA1, SEMA6D, ABCC9, ARGLU1, FARP1, ANLN, GLI3, GPM6A, PRKAR2B, PLCL1, NTF3, SERINC1,
TLL2, RIMS2, PKD1, ANGEL2, MEST, PAIP2, SLC39A14, WASF3, SCRT2, PPP2CA, ACE2, BHLHE41, DUSP1, IQCJ-SCHIP1, SCHIP1, LIN7B, FAM8A1, CSNK1G3, ZNF292, VEGFA, AGFG1, CDKN1B, PLCG1, ARHGEF3, HSPA9,
FUBP1, FXR1, YWHAG, RUSC2, LRP1, PISD, GLRX, MAP3K5, DZIP1, DHX33, FN1, UBE2I, ROBO2, ACVR1C, SOX1, SIX3, SORT1, ERBB4, ERRFI1, FOXK1, FBXO22, INTS6L, XKR6, RIC1, PTPN14,
HMGB3, MAPK9, RAP1B, BAG6, SLC24A4, NRBP1, REEP1, CDC14B, FOXG1, ORMDL3, RBFOX2, FNDC3B, LBR, SCOC, FNBP4, PPM1B, PDIK1L, VAT1L, KIF13A, PCNX1, KCTD15, MAP2, CACUL1, FBXL17, PLK2,
EPS8, TOB1, MSN, SYDE1, ASF1A, TP73, USP25, MAPRE1, SIN3A, BAZ2B, RAB37, MTF2, NPC1, FOXF2, USP6NL, ZNF423, CDYL, ZC3H6, AMOTL2, LY75, TAF4, JUN, NBR1, SGIP1, NCOR2,
MYB, CARF, LPAR1, ADIPOR2, DNAJC18, KDM7A, RND3, TFAP2A, MSL2, HSF5, R3HDM2, ANK3, CCNYL1, PLXNA4, PCDH8, SOX2, DNAJC3, TRIO, ERI1, RNMT, PPM1E, TNFRSF11B, PTPN13, ACACA, RIPK2,
BAP1, AUTS2, SCAF11, CUX1, ARIH1, LYSMD3, PLS3, EIF2S1, CDR2, DTNA, MED13, DCBLD2, GLCCI1, ZDHHC18, FAT3, FAM219A, NUP153, KANK1, REV1, TARDBP, GALNT2, MCC, FBXW7, NRBF2, NYAP1,
S100PBP, PLPPR4, PHLDB1, CNTN4, NDN, WDR91, HSPA13, RBSN, PUM2, CASR, HNRNPH2, BTF3L4, PBX3, CCSER1, ELF2, RTF1, TMOD3, ARHGAP26, RANBP10, MAP4K3, DGKA, LFNG, DENND5B, TAOK1, TMEM33,
ROCK2, VTI1A, VAPA, RBM12B, RASSF8, GLIS2, FLI1, DENND5A, LRRTM3, GOLGA1, TRIM62, SEMA3F, MCFD2, KIAA0040, SLK, UBA6, PHF6, RIMS3, DDX1, ATL2, CYRIB, UBE2B, ARHGEF17, DOCK4, CNN3,
TAOK3, HCCS, E2F3, MPRIP, PDPK1, NREP, CDR2L, ARHGAP20, JCAD, BLTP3A, MAP3K1, PTGER2, SUZ12, CCNT2, PLPP6, NGEF, PCNP, NOTCH1, KBTBD8, RBM20, CERS6, UBE2D1, SPATS2L, PHF21B, CDC27,
RHOA, YME1L1, MEX3B, MARF1, CHMP5, GPR146, YWHAB, RPL36A-HNRNPH2, TMCC1, GXYLT1, ETS1, SAR1B, POLR1F, MAFA, CHD1, NAPB, GFI1, DCUN1D4, MATR3, PPP1R10, NECTIN4, NANOS1, ST3GAL2, FHOD1, PAM,
RELN, SULF1, RDH10, NCS1, RNF2, SEC24A, SNAP25, PRKAB2, AHNAK, CHST2, SEC61A2, CRHBP, TEAD1, HNRNPD, CALHM1, SMAD2, PIN1, MAP4K4, TOGARAM1, EIF5B, ZIC3, PPM1F, FRMD4B, WNT1, BASP1,
APAF1, MBOAT2, WDFY3, SNX13, COMMD3-BMI1, OSBPL11, ARRDC3, CREBL2, EIF2B5, FIGN, BMI1, TMEM178A, PI4KB, SLC38A2, RHOT1, MYLK, PIKFYVE, RPS6KA2, KATNAL1, TMEM237, CNTFR, PCDH19, CNOT4, ZNF362, ABCA1,
ZNF711, PPP1R9B, THSD7A, PDS5B, SPRYD4, IGSF3, HAPSTR1, CHN2, SDC2, SMIM5, MEX3C, IDS, TOR1AIP2, PPP2R2C, MRTFB, CAB39, PIP4K2A, CILK1, TENM1, RNF5, RGL1, CORO1C, C6orf62, DNAJC5, PPP2R5E,
RABEP1, CASZ1, BLCAP, ERG, MTUS1, FSTL1, OSMR, UGCG, ATP2A2, LATS2, RPS6KA3, GABBR2, ATP11B, DNMT3A, SLC12A5, UBE2R2, MATCAP2, ELMOD1, ATP11C, SIX1, FYN, SYVN1, SRGAP1, SHROOM1, SOS1,
SNX30, HIPK2, MGAT3, TTC33, FAM81A, SMURF2, LMO7, MARCHF6, TMEM245, PPP1R9A, FAM76B, NRIP1, CCDC186, HNRNPU, UBQLN1, PGM2L1, VLDLR, SINHCAF, KMT2C, AMBRA1, CDH6, COL4A3, VASH1, FAM107B, ST6GALNAC5,
MOB4, EGR3, HSPE1-MOB4, ETF1, MOSMO, CEP41, NPTX1, PKP1, PAK6, ZCCHC24, ADCY2, SECISBP2L, PRKACB, ETV5, TRIM44, RAB23, PAK5, CCNA2, SLC4A7, GRIP1, SETD7, SH3GL1, RAC1, SNTB2, GPR158,
FGD1, SOX6, PTP4A1, GATA2, ARL3, USF3, MFHAS1, TUBB, ESRP1, SLITRK1, MYCN, SURF4, TRIL, MYT1, PTPN12, PTPN11, JAKMIP3, HEG1, CGGBP1, SYS1, PPP6R3, TBP, ASH1L, ZNF566, TBC1D22B,
TJP1, B3GALNT1, ARHGDIA, ZNF280C, FOXN2, NCOA3, CTNND2, SRF, GDI2, MIEF1, CNST, NKX3-2, PTEN, DESI1, STX16, SPAST, SLC31A1, HDAC4, PAG1, PRKAR1A, JMY, MBNL3, STYX, PTCH1, DDIT4,
PTBP1, EPS15, ZNF395, EPS8L2, DDIT4L, FGD4, STRN3, YWHAQ, ETS2, XIAP, RAVER2, CLIP2, SRP72, SCAMP1, RIMKLB, FAM168B, NEGR1, ATF7, ASPH, PRKAB1, HCFC2, SERF2, ARIH2, MAFG, SSH2,
IKBKB, KDM3B, IGF2R, TPCN1, ACTR1A, NUMB, PRDX2, SENP5, NR3C1, SCARA3, KRT80, UBE2J1, CASD1, KRAS, ANKH, RAB18, MOCS1, ZBTB5, HLF, ELAVL4, CACHD1, RAPGEF1, AFF4, ZYG11B, DCAF5,
DHX9, ESRRG, PFN2, PHF21A, TMEM87B, CDK5R1, SRSF2, TFEC, RUNX1, LPIN1, CADM1, LRIG1, WASF1, ATAD2B, SCN3B, FGF18, TLN1, CNOT6L, MBTPS2, NR2C2, EP300, NEO1, SHC1, ZDHHC17, NCOA7,
GARRE1, CHSY1, DNAJB9, HYCC2, SYNJ2BP, SMARCD1, MMS22L, CASKIN1, DUSP7, NFASC, MTR, ZNF655, BPNT2, GLG1, ITSN2, SLTM, NKD1, IRS1, HNF1B, INPP4A, ULK2, RFX7, LIMK1, PARD3B, PRDM1,
ACTR3, FNTB, CHURC1-FNTB, HS2ST1, USP47, APLP2, GM2A, GCOM1, TADA2B, ZFTA, CELF2, ZMYM4, LTN1, SCN9A, NCAM1, RNF38, CDK19, SMURF1, ERLIN1, TUBB3, MBLAC2, KCNQ4, CYTH3, NRP2, SAMD8,
NEDD4L, FBXL16, DACH1, ARHGEF1, ZMAT3, PLEKHA6, CEP85L, MAPK1IP1L, CBX4, ARL2BP, GAB1, APPL1, PAQR5, MXD4, SLC38A4, KBTBD6, KLF13, SOCS6, SYT1, CTBP2, NEK9, SLC5A3, STRN, ZNF236, NFIA,
COPS2, GOLM2, IKZF2, SBF1, SRSF1, TBL1XR1, DDX3Y, PELI2, SBSPON, PDE5A, PLXNA2, PLEKHM3, ZBTB38, ELL, DOT1L, DLC1, BNC2, NFIB, FBXW2, CACNA1C, LMO4, WBP1L, OSR1, FRS2, ATXN1L,
CDK16, TEC, LRRC8A, ELAVL2, CALU, DENND1B, GREM2, ZFAND5, TENT4B, PRRC2C, ADCY9, TRA2B, AAK1, ANKRD28, IP6K1, SLC6A17, GTPBP10, INTS6, PALS1, CYP1B1, FREM2, JAG2, DDX3X, SYNCRIP, KLF3,
G2E3, CCNJL, CREBBP, MGA, CDC42EP3, PRTG, MIER3, CTDSPL2, ENTPD1, MRPS25, ADGRF2P, ERC1, YOD1, SLF2, FBXW11, GDF6, STX1A, KCMF1, RAB7A, PDE7B, KDM4A, DLGAP2, HOOK1, RUNX1T1, RPRD1A,
CASK, SCN5A, DCDC2, ARHGEF7, CCDC117, SLC4A4, PIP4K2B, ZC3H4, CREB5, C6orf120, TRAPPC14, NCMAP, TRPS1, FRMD6, TXLNG, BICD2, BCL11B, SLC23A2, DNAJB12, BRWD3, MAP3K13, HYOU1, ICA1L, LEMD3, NDST1,
WDR82, PRKCA, PPP1CB, WNK3, ACVR2B, TENT5C, LOX, PRR3, ARHGAP19, RAB3B, LPIN2, NUFIP2, CHD2, AFF1, AKT2, QKI, ZNF148, CDON, FAM120C, LYPLA2, CDK12, SIKE1, RAB11FIP2, TMEM236, ZFHX4,
EMP1, ZNF697, UBN2, GPC6, DCP2, BACH2, USH1G, SLC1A2, SRRM4, SP1, MIB1, PHC3, C11orf87, TMEM229B, GIGYF1, THRB, NUDT4, KLF12, INO80D, NACC2, USP31, FGF12, TP53INP1, HIC2, GNAI3,
USP46, ANO6, TMEM164, NRIP3, WWC2, SIK2, SPRED1, PKIA, CDC73, MON2, SASH1, TMOD2, ZNF516, ZC3H12C, CBX5, MMP16, GOSR2, MLEC, SH3PXD2A, BCL2, ONECUT2, GATAD2B, MED1, CREB1, ELK4,
LCOR, CUL5, RLIM, KCNQ3, DCX, MAF, ANKRD52, ZCCHC14, DCAF7, TRAPPC10, TCF4, SLC6A6, PPP2R5C, ZNF652, KLHL3, GPR12, FOXP1, LMAN1, MKLN1, ACVR2A, RAB8B, USH2A, RBBP4
